Organism: Homo sapiens
Source: Enrichr library TRANSFAC and JASPAR PWMs
Set type: genes with a predicted binding motif of a transcription factor near the promoter
Resource: http://jaspar.genereg.net/html/DOWNLOAD/

Genes (1590):
KCTD11, SOX13, TXNDC17, INCA1, FST, NR2F6, P3H3, ALOX15, MPP1, IGF2BP2, NDUFAF3, EFNA1, AKT1, BCAR1, PPP1R16A, TOX2, LCK, PRKG1, SPMIP6, ALPG, GPR173, NHSL3, ADCYAP1R1, UBE2Q2, FAM168B,
MAPK12, CXorf49, MYB, ASB10, EYA4, TBX4, GPRC5A, RTN4, TMEM88, HNF1A, P2RY11, LCN10, FBXL16, PRR7, MYADM, PRKD2, SUSD2, TEKTIP1, MUC6, CCND2, ITSN2, CRLF1, PLXDC1, TSPEAR, AVPR2,
MATK, CHST1, DPP7, SPIB, USP6, PRKCB, ASB16, ARRB2, TCAP, RGL3, RDH13, TSEN34, ADAMTS4, PITPNM1, ROBO3, HOXB8, ERMAP, LST1, ST6GALNAC6, ANKRD52, PRDM7, DMKN, MPG, ACVR2B, ENO3,
BACC1, TRAK1, NAP1L5, DALRD3, RNF152, ACTN3, SEZ6L2, PLEKHF1, SURF1, NTSR1, CMKLR1, RPS6KA4, ITGB8, MAGEA1, PLEKHG4, VPS26B, SLC66A2, TSPAN4, ASPHD1, HAGHL, NOX5, BOLL, STUB1, PTPRCAP, FTSJ1,
PLXNA4, RNPS1, GPR3, MGAT3, SBNO2, SOX7, LYRM1, TNFRSF13B, LGALS1, LGALS7, URGCP, INF2, KLK13, DLK1, SLC12A7, PDP1, CLDN15, CTPS2, ICOSLG, OPRL1, CTXN1, PPP3CA, SMAD5, CARD14, MAGIX,
SACK1E, ALG12, PPP1R26, COQ9, LOC643596, KRT14, CLDN11, FAM151A, NME3, MRGPRF, MX1, KCNJ14, KRTAP5-10, SIGLEC12, POTEM, WRNIP1, HTT, TPPP, IQCC, DISP3, PHPT1, KCP, FBXO6, SLCO2A1, DPP10,
GALNT9, LOC647310, RREB1, AMIGO1, RRP9, KCNH2, STRA6, RPUSD1, HS6ST1, NBPF15, HABP2, ATXN7L1, FKBP2, ZNF750, PDE9A, PDGFA, MBP, PFN1, CBX4, MTHFR, SSTR3, PRPF6, KNDC1, RTBDN, GPR153,
TRMT10B, VASN, COL18A1, CST3, MMP11, TRIM67, PILRB, HOXC9, NPTXR, SEPTIN9, PHLPP1, EVPLL, C5orf47, CPN2, MYO1C, PRDM8, CLIC3, MROH5, MXI1, VEGFB, TMEM175, STUM, LFNG, TM6SF2, CRYBA2,
CHMP2A, DNLZ, TIMP2, EN2, SLC6A8, PRX, NRP1, TACC3, LRSAM1, RGS9BP, ZNF503, FCHO1, GLP1R, TCERG1L, GTF2I, SLC75A1, ZNF319, CRYAB, POTEG, BCAP31, TRIM65, OSM, ISLR2, MIR9-1HG, PAIP2,
IL4I1, EPS8L2, SACK1H, PITPNM3, MSLN, PRPF40A, DDX51, NRGN, DAB2IP, PDHB, GUCA1A, STX1B, CCDC154, CFAP46, CD300A, MYH6, NOL3, HSPA1A, IP6K3, PADI2, LCN8, JAG2, SPRED3, PRKAG1, FBN3,
ACP5, CTDSPL, NTN3, BAIAP3, KLF12, ARHGDIG, PPDPF, JMJD8, LRRC37B, CTRB1, SDC1, COL7A1, WDR81, HOMER3, AMN, NOL4L, NALF2, CDC25B, UCKL1, CTCFL, PTK2B, SPTBN5, ACADVL, MAGEA4, TSPY1,
ABLIM2, KAT6B, LINC02897, LINGO4, SSTR5, SGSH, ZAP70, CCDC42, FAAP20, SIRT7, CRB3, SMPD4, FERMT3, ADSS1, GGT1, C14orf180, FAM9B, GRIN2A, CIRBP, KLHL26, EGR3, BAIAP2L2, KLHL25, CLDN7, AXIN1,
GGN, ELP1, SPTBN4, TMEM250, NCS1, CIMAP1C, CAPN1, MYO1E, NTNG2, SEPHS1, HSPB7, RUNDC3A, LYL1, APOBEC3A, DUX4L2, FAM110A, ANTKMT, POLR2J, CDYL, STAG2, GRTP1, GJA4, GPR17, TMSB10, PDLIM2,
APOA2, DNMT3A, MTSS2, SLC16A6, NFAM1, GDF11, PAOX, LRFN4, BHLHA15, BIRC7, ITPRIPL2, DHRSX, RNF166, TGM1, RORC, ELMO3, FBLIM1, MOCOS, OPCML, CAMK2B, KCNC4, RNF138, TGFBI, ZNF200, PRR35,
TSPAN17, LOC390940, SIGLEC9, ARHGEF25, GPR146, TRERF1, NUMBL, SLC45A4, AMZ1, BSG, ADAMTSL5, SLC11A1, HSBP1L1, ZNF875, ADPRHL1, NDRG2, MYL3, LPCAT1, TEDC1, ENO2, POLR2F, CPA1, SSC5D, CLPTM1L, HTR6,
S1PR5, SLC27A1, SLC6A4, SLURP1, SOX15, MEFV, ACKR1, CEBPB, ALLC, SPON2, RENBP, ERGIC1, BHLHE40, MAFA, PAK6-AS1, FBRS, DUX4L7, NXF1, RPL12, BAHD1, DBNDD2, NEIL2, SSH3, MAFB, PABPC1L2A,
IGSF21, HSF1, PTPRT, CRYAA, SART1, CST9, CALML4, MAPRE2, MXRA8, NACC2, ICAM5, CARM1, PDXK, LINGO1, SMARCD3, STK24, LAT, BRD3, GRIN2D, KDELR1, PLEC, SCRT1, ZNF570, SVIL, SYT15,
CEMIP2, SIN3A, MAZ, APOC2, CADM4, INTS9, MAN1C1, MYEOV, HELZ2, EEFSEC, ZBTB16, ANKRD30A, HRH1, CDKN1A, LOC441869, SMIM7, PLCL2, CLBA1, ESPNL, SLC22A11, SEC14L4, HKDC1, SVOPL, GPR139, TRAPPC5,
ASGR2, C2CD2, PLPP2, FSTL3, EPX, PYM1, RBP5, GPRC5B, INS, LAT2, CHAD, CXorf49B, KLHL2, THBD, PSD4, SPMAP2, CCNE1, CEACAM8, TNK2, ATN1, FGF13, LRRC3, TRABD2A, ZNF558, CBARP,
CCDC183, LOC402778, LYPD2, C3orf18, PDE6B, RAP2B, FOXO1, WNT2, SHD, ZBTB7A, LNX2, GIPR, SYT2, CHTF18, GATA5, FAM222A, CARHSP1, EN1, ENDOV, AKT1S1, LINC00482, MEAK7, LRRC4B, ZNF142, ZBTB7C,
PHACTR3, DGKZ, TBXA2R, PDE5A, MAB21L4, GAS2L1, PRR5, NFU1, CHRND, CCM2, TOR4A, VGF, RFPL2, MIR1-1HG, ESYT3, PTPN7, QTRT1, HES3, TUBB4A, SPATA32, SEMA4B, ZNF385A, EFS, MC5R, CXCL5,
PTGIS, DOC2A, MUC2, CGREF1, SEMA4G, FAM78A, GJC2, SERINC2, TFR2, CPZ, ARL8A, KCNIP3, DUSP7, HRK, MBOAT1, IL17RB, PLD4, PLXNB1, LCN15, ZNF865, DRAP1, MKNK2, NLRC3, NEU4, RHOD,
SHISAL1, FNDC11, MOGAT3, KCND1, PDE4A, AP5B1, ECI2, KRT83, LTC4S, NDUFS2, HS3ST2, C1orf210, RUMY2, ZNF367, GAS6, SH2D3C, LGALS12, KCNJ5-AS1, MT1H, PCNA, TGIF2-RAB5IF, ADCY2, APOA4, GH2, ATP6V1C2,
GPR137, TGFA, TNFRSF18, SLC19A1, CLIC1, FGF11, SKP1, KLHL40, ZFHX3, C1QTNF5, MFN1, INPP4B, CACNB1, SLC2A11, C1QC, PLA2G3, ABCA2, TUBB3, SAMD10, SLC1A7, DEFB1, TMEM176B, TMEM74B, KCNQ4, COL20A1,
RASGRF1, MT1G, FGFR4, ATP2A1, NCCRP1, VCY, CISD3, HVCN1, RGS3, DTX1, RNF208, YIF1B, TNS2, SLC25A45, BCL6B, FOXL1, VCY1B, TST, SLC34A3, SDR9C7, ITGB4, KCND3, UTP18, HES1, GABBR1,
POFUT2, CNN2, CORO1B, CISD1, LRRN2, WDR90, ARMC6, BRF1, RASIP1, PPP1R9B, ZNF34, SLC39A7, CERS2, RET, ITPK1, SLC26A11, LCTL, MAGEA10, COBL, INS-IGF2, DUX4L4, KCNQ1, ACSS2, PLXND1, MAPK10,
TSPY2, ABCD1, GP1BB, CYP2F1, LY6D, ALPI, COL1A1, RSPH6A, POLR2L, TNFRSF8, IFT25, UBXN11, UGCG, HNF4A, CDC37, ATP2B2, HEATR3, ULBP1, CCDC57, PHF1, SERPING1, CDSN, CYB5R3, MTG1, POLR1G,
ATXN7, ECEL1, MOB3C, SLC30A2, UBTF, DOCK11, ALPP, CPNE8, SMIM11, KCNQ5, ABCC1, CALN1, ABCC3, FCGBP, YWHAZ, NECAB2, GPRC5C, GIT1, GLS, LOC728392, CCDC28B, LMNTD2, CUZD1, BLOC1S2, GNB1,
KCNN2, FUT7, NKX2-8, ARFGAP2, PPP2R2A, PIP5KL1, DLG4, ATP1B3, ARAP1, ZNF185, NKX2-2, CNR2, TMEM51, KCTD17, ADGRB1, SHANK2, CMIP, UQCR10, BEGAIN, PDZD7, ATP1A3, SPACDR, QTGAL, SLC4A1, GNG13,
HSD11B2, EPO, STAT5A, PRKAG2, DCAF12L2, DLC1, DUX4L3, MYBPH, MAGEA5P, FLRT1, HSD3B7, GPR35, BIRC5, UTP4, GALK1, NR1D2, CFAP97D1, SLC25A22, MRNIP, CALY, DHX58, UNC5A, DPP9, LMNA, KCNN1,
DNMT3L, ENG, BLVRB, TGFB1, IGF2BP1, SBSN, IQCB1, EEF1A1, EXD3, LAMA5, SOX12, TRPT1, BCL3, CNIH2, VSIR, TNFRSF14, TNFAIP2, WRAP73, TTC16, RHOG, NUDT16L1, METRNL, RBX1, CPNE6, EIF5A2,
SYNGR3, ACVRL1, PPP1R14A, GGT5, HBA1, CBFB, FAM3A, FBXO24, ITPA, PLEKHG5, IFI30, B9D1, ASPHD2, ANKS3, SHKBP1, ADAMTS2, ITGA11, BCL6, CLDN5, DMTN, NUDT18, CTSW, NLRC5, HSPB6, ZBTB12,
POLD1, CLEC18C, SORBS3, GPR132, CRELD1, ZSCAN22, GANAB, HMGA1, MCRIP1, PTPA, ROM1, SPAG7, HPCAL4, GNAI2, HRH3, DNAJC14, POLE, PTGIR, CDH16, SFXN3, TMEM143, PACSIN3, DQX1, DUX4, XAB2,
NOTUM, FFAR1, ENPP7, EOLA1, PDCD1, PAQR5, UPK2, RBFOX1, ARRB1, ITPR3, ABCA3, ANKRD13B, DAZL, TGIF2, ZBTB9, UHRF1, GATA1, ABCG1, CHD4, UBXN6, CSMD2, MARCHF10, MMEL1, PPP3R1, HSPB2,
PRDM12, MED24, CD248, CLDN14, MYL9, EPN1, CCNQ, TH, PAX1, CCK, TMEM92, RASGEF1C, PCBP4, CDC42EP1, DMPK, VSIG8, HEBP2, TSPOAP1, GLRX3, HOXD3, CPLX1, IKZF1, SPPL2A, NDRG4, ZNF554,
PTK6, CD300C, DHRS3, ALS2CL, FKBPL, SLC38A3, TSPYL2, LOC100533997, SACK1C, SPRYD7, GPT, ARRDC1, FOXH1, MGAT4B, WWC1, LGI2, TMEM86B, PNCK, ASMTL, CSTB, TMEM87B, PPP2R2C, MSI2, PPP1R14B, DAPK3,
PHRF1, CRABP2, NFIC, CPT1C, DIRAS1, TMEM53, NDEL1, BRICD5, PCSK1N, GSDMD, NAT16, C1QTNF8, NSD1, SPN, MICU3, CDH15, ARL10, ACE, ARF1, IMPDH1, RING1, CRYBG2, FHL3, UVSSA, DUSP16,
PRRX2, RALGPS1, SLC6A12, TMEM253, ZNF467, MAG, SELENON, LRRC27, PPARG, ZBTB1, PUS1, NFX1, PTGDS, CXXC5, SFTPC, CYB561, PALD1, A1BG, COL16A1, RRAGD, KIF3C, PLA2G12A, PIGP, ZNF331, LOC150786,
DNPEP, FLOT1, DKK3, SOHLH1, IRX2, DUSP5, ABCC6, TSHZ3, LCNL1, KCNN4, GRIN2B, LOC100288797, DNAJB8, SLC29A1, GRB7, PRR34, C3orf70, ADGRA1, PTPRE, RAVER1, SH2D4A, MOCS1, APCDD1L, RFPL3, THOC6,
RXRA, HIF3A, TAPBPL, CARD11, SKIL, GSE1, CXCL12, SPRN, LCN12, FUT3, NPEPL1, GBX2, FBXL19, RAP1GAP2, OTOP2, HPCA, TUBB2B, FGF4, KLHL10, MBLAC1, CHCT1, TBX3, HAUS8, SAXO5, CTAG2,
PNMT, TPSAB1, CPAMD8, MARK4, MAMSTR, HEY1, EPHB2, NUP210, HYAL3, EPHX1, RMND5A, RGS12, HGC6.3, CD72, OLFM2, TEAD3, TPSG1, GLI1, KCNE1, MFRP, DBN1, PHLDA2, RHOA, SPI1, FXYD5,
SAMD11, HOXB3, GMEB2, VASP, B4GALNT4, SAP25, ZFP41, STH, BDNF, DUOX2, CST5, AGPAT2, C11orf21, NAPRT, TSPAN1, NINL, CACNA1G, PHF7, HES2, PLEKHN1, MSI1, RAB40B, LRRC26, PDIA2, NICOL1,
GAST, POTEH, SIGIRR, ASCL2, RASSF1, WHRN, DBH, H1-10, HR, HOXB1, MAPK9, PIERCE2, CUEDC1, IGFALS, SLC5A5, NLGN4X, TEKT4, TBX5, UBE2M, BRI3, CACNA1D, CAPN5, CLEC18A, MDFIC, STC1,
MIF4GD, RHOXF1, DRAM1, IL17C, MARCKSL1, KCNIP4, NPDC1, B3GAT1, SCN4A, SYCE1, S100A16, DUOX1, RPL7A, LYPD5, RIBC2, INAFM1, CADM1, CXXC4, PDGFB, NELFB, FAM20A, DKKL1, NHERF2, OPTN, B3GNT2,
LINGO3, NPM1, IL17REL, EXOC3L4, SLC12A4, DBNDD1, ABR, RANBP1, SLC26A1, DNAJB11, CNTNAP3, CPSF4L, POU3F2, BRSK2, POU5F1, SRMS, LGALS7B, MMRN2, SPG7, RPS6KL1, PRSS55, RPL28, TTLL12, FHL1, SYNCRIP,
ASIC2, KANSL1, SLC9A3, PRSS22, CNFN, CARS2, BHLHE23, SH2B2, F8A1, LOC645781, KCNT1, B4GALT2, CHD3, S100A5, NHLRC4, TRAPPC2L, NECTIN1, PSAPL1, PROM2, TBKBP1, WWP2, ASTN2, UNC80, PRTN3, SLC6A18,
MRPL23, CLCNKB, CYBA, JMJD7, FGR, C1orf94, TTLL10, NOTCH3, IL17B, DNASE1L2, VAMP2, TAMALIN, MPC2, TFAP2A, CEL, OPRD1, CACNA1B, CADM3, PPP1R15B, NAALADL1, PMEPA1, SERPINF2, TSPAN6, TWIST1, ACTB,
BET1L, ITPRIPL1, DLGAP4, EPPK1, FXYD1, PNMA5, DENND2C, SLC25A34, PLXNB2, CA4, SSBP4, PWWP2B, FOXG1, SLC44A4, ILRUN, KLK11, NGEF, TRPV4, NIN, SHC1, CRIP1, ACTG1, CXCR4, ITIH5, CHRM1,
SLC16A3, PDE2A, JADE2, NRBP2, GJB6, S100A13, XPO7, CEP72, SUSD3, MARVELD1, PDGFRB, MROH6, ARHGAP6, SSRP1, PNPLA7, NIFK, GPIHBP1, CLCNKA, PROSER3, EIF4G1, ASB2, FOXF2, SNAI1, SLC12A8, TIMM21,
ZMIZ2, RNF212, KCNK7, SLIT1, NSG1, PRDM16, SLC39A4, ASIC4, TINAGL1, GABRB3, SPACA3, NEO1, ZMIZ1, IL40, HNRNPA2B1, PNPLA6, WNT7A, RIMS2, MB, PTPRJ, PRR22, BCL11B, SOX10, KISS1, TP73,
INPP5D, SYNGR1, CEND1, PRR15L, ATXN1, SERPINE1, SH3BP1, ZNF703, CLEC18B, CCDC185, HOXD4, FXYD4, SLC44A2, POLR2J3, ESPN, P2RX1, DUX4L5, CERS4, ZNF146, RGS19, IZUMO4, SLC26A10P, HECW2, GAL, LHX3,
FXYD3, TIMM13, PRSS33, ALDH3B1, NR1D1, CRIP2, RANGRF, PISD, PRICKLE3, C6orf62, CUX1, MEPCE, WFIKKN2, AHNAK2, MEGF6, MPST, FAM89A, CITED1, LOC100287428, SPESP1, RTN4R, FBLN5, SLC25A1, NDUFA7, FAM81A,
SLC25A38, TUBGCP6, SLC66A1, HOXA7, EXOC7, HPCAL1, ANAPC2, USH1G, CDK6, KRT17, TPM2, CMTM3, MPND, TMEM59L, PKP3, MST1R, S100B, BBS2, ADGRG3, CLSTN3, PAQR4, MC1R, PPP1R1B, DDTL, CHM,
CD300LB, MEF2D, LCN2, NUP62, TNFRSF1A, ANKRD27, MICALL1, SNX8, TMSB4XP8, DOT1L, NSFL1C, MED9, TCIRG1, ATXN7L3, B4GALNT2, SLC51A, LINC02875, NR4A1, LDLRAD4, COL9A3, NKD2, RHOT2, DUX4L6, STON1, TBCC,
CORO6, LRRC24, GDPD3, GPS1, UBE2J2, ZBED1, SETD5, GLI3, CCDC85C, PRG3, SCN5A, STAU2, DEGS2, ZG16B, MICOS13, BBLN, KIAA0319L, DUSP8, SPAG9, C20orf203, PDIA6, SLC17A9, OR2S2, URGCP-MRPS24, DCTN5,
TERT, RBM24, LMF2, SPIRE2, SH2D4B, FBXL6, ITGB2, NAA80, HOXA13, RPL8, WIZ, CD2AP, RHOF, TNFRSF4, TBX1, OVOL1, IGFBP6, WDR83, HCN2, PABPC1L2B, FAM149A, SLC16A5, DNAJC16, NBL1, HAS3,
MYOZ3, DDT, RAPGEF3, GHSR, RASSF7, LRRC8A, IRF5, ZFP28, FGF3, CD7, SNAP47, LIG4, CA7, NGFR, TIMP1, MCEMP1, MMD2, STAG3, SPRY4, CABLES2, ADGRG5, CALM1, NGLY1, CDHR5, DTNB,
NIPA1, ZBTB7B, RGS11, KRT80, AKR1E2, PANK4, ABHD11, SLC4A2, DLL3, NCAPH2, SH3BP2, FBXL8, DUX4L8, TBC1D29P, SHANK1, PROCA1, PRICKLE1, GPC1, EEF1A2, FAM110B, MINAR1, HBA2, EHMT1, AVIL, CALCR,
SIPA1, POLR2J2, GNAS, SPATA8, EPHB4, RHBDF1, KDM4E, CCNF, UNC13D, TIMM17B, TNXB, GCGR, MADCAM1, WNK4, MAPK15, TGIF1, JMJD7-PLA2G4B, CBR3, TMEM54, TMSB4X, CIC, GDI1, IL10RB, DNAJB5, MARVELD3,
ZXDC, ACHE, RIPPLY3, MRPL41, RARG, TSPY3, TPSD1, NLRX1, PACSIN1, S100A4, JOSD2, ZCWPW1, KCNH8, NETO1, SCN4B, VWA1, SYNPR, CTSH, CASP9, LINC02908, SLC17A7, EGFL7, AK4, PCGF3, TMEM132E-DT,
ATP5PD, JUND, MBOAT7, CLDN4, ATXN3, DPYSL4, ADRB1, KCNS2, RNFT2, MRPL24, TNNI3, SRPK3, IBA57, RRAD, VWA2, SPATA2L, NR4A2, ANO9, CBFA2T3, TMSB15A, VAX1, COXFA4L2, SNAPC2, XKR4, CACNA1H,
TRIM7, MIDN, GRIN1, SYNC, GADD45G, NRXN2, MMGT1, LIMS2, GRHL3, FASN, STMN3, XRCC1, HES4, PPARA, PTGER1, PCOLCE, SUPT3H, MIEN1, PLEKHM2, KRT19, SP5, AMH, NLGN2, CSRNP2, NFIB,
LSS, ASPG, SEPTIN5, PLD5, LSP1, STK32A, RAMP3, LIG1, MMP23B, TMEM184A, IFITM2, NTRK3, ORAI3, PBX2, PDLIM7, SFMBT1, ZNF232, TPSB2, CENPV, CDA, OBSCN, SDCCAG8, ABITRAM, TSC2, ACKR3,
LY6E, TSPAN32, PYGO2, ZDHHC8, LEP, RCOR2, ZNF569, POLR1D, LPP, ATP2B4, WWTR1, PRKAR1B, FAIM2, HDHD3, ONECUT2

Gene list: ZNF148 (human)
